# erythrokeratodermia variabilis

Organism: Homo sapiens
Source: Rat Genome Database disease ontology annotations
Evidence codes: EXP inferred from experiment; IAGP association of genotype and phenotype; ISS sequence or structural similarity

A skin disease that is characterized by areas of sharply demarcated, brown hyperkeratosis and has material basis in mutations in genes encoding for connexin channels proteins in the epidermis.

Genes annotated directly (3):
- GJA1 (gap junction protein alpha 1): IAGP PMID:25398053
- GJB3 (gap junction protein beta 3): EXP from CTD PMID:9843209; IAGP PMID:10594760; IAGP PMID:10798362; 9 more
- GJB4 (gap junction protein beta 4): IAGP PMID:11017804; IAGP PMID:12648223; IAGP PMID:23037955

Further genes annotated to more specific terms (6):
NIPAL4 KRT83 TRPM4 PERP KDSR AP1S1

Identifier: DOID:0050467
Synonyms: EKV; EKVP; erythro et keratodermia variabilis; erythrokeratodermia figurata variabilis; erythrokeratodermia variabilis et progressiva; Mendes De Costa syndrome
Parent terms: is a monogenic disease; is a keratosis; is a Erythema; is a Genetic Skin Diseases
Child terms with annotated genes: MEDNIK syndrome (1); erythrokeratodermia variabilis et progressiva 2 (1); erythrokeratodermia variabilis et progressiva 3 (1); erythrokeratodermia variabilis et progressiva 4 (1); erythrokeratodermia variabilis et progressiva 5 (1); erythrokeratodermia variabilis et progressiva 6 (1); erythrokeratodermia variabilis et progressiva 1 (3); Erythrokeratodermia Variabilis et Progressiva 7 (1); Erythrokeratodermia Variabilis, Autosomal Recessive (1); Keratoderma Palmoplantaris Transgrediens (1)
